Organism: Canis lupus familiaris
Source: Gene Ontology annotations
Aspect: biological process
Evidence codes: IEA electronic annotation

Genes annotated directly: involved in, IEA (6):
- CDKN1B (cyclin dependent kinase inhibitor 1B)
- DDB1 (damage specific DNA binding protein 1)
- MAD1L1 (mitotic arrest deficient 1 like 1)
- NEK11 (NIMA related kinase 11)
- TFAP4 (transcription factor AP-4)
- XPC (XPC complex subunit, DNA damage recognition and repair factor)

Further genes annotated to more specific terms (174):
CPSF3, CHFR, GPR132, AMBRA1, ETAA1, UIMC1, BABAM2, CDC6, CDC16, CLSPN, BLM, RAB11A, CENPF, HUS1, PLK5, LSM11, KLHL22, BABAM1, A0A8I3P4A2, PLK3, MRE11, PSME1, MBLAC1, UBE2C, GEN1,
PPP2CA, CDK4, CDKN2C, APPL1, ANAPC7, ZWILCH, DACT1, CDCA5, A0A8I3Q402, SPDL1, CDC23, IER3, DONSON, SKA3, RBL1, FUNDC2, CDKN2B, PDIK1L, LCMT1, DCUN1D3, LOC100684931, WEE1, MTBP, RBL2, KNTC1,
RINT1, ANAPC5, MAD2L1, CCND3, ANAPC15, TEX14, RRM2, FBXO5, KANK2, APC, NBN, PSME3, TICRR, HASPIN, PRKDC, CDKN1C, INTS3, CDK3, DLG1, BUB1, CENPE, KLHL18, RRM2B, RRM1, TTK,
STIL, CCNH, NEK6, KMT2E, SASS6, CDC7, CDK7, LOC119877459, ANKRD17, RCC2, CDC25A, CHMP4C, NABP1, CDK5RAP2, INIP, IK, LOC100687713, FOXN3, RFWD3, ZNF655, MRNIP, ABRAXAS1, HEXIM2, CDK1, PITPNM1,
RAD21, CDK2, A0A8I3S1N2, GTPBP4, LOC610150, ZWINT, ADAMTS1, CDC20, FAM107A, USP44, CDC25B, BRSK1, ANAPC11, PTEN, ATM, ZW10, BUB1B, CCNE2, ZFP36L1, ZNF830, ZNF207, TRIP13, CCNE1, AIF1, CDK6,
CDC14A, CCND1, HECW2, CDC25C, ZFYVE19, NABP2, RB1, BRCA1, TOPBP1, RPTOR, ORC1, BIRC5, EIF4G1, TAOK2, DTL, ANAPC4, RGCC, RAD51B, VPS4A, FGF10, APPL2, MAD2L1BP, ACVR1, A0A8I3NL89, TPR,
MNAT1, CDKN2D, XRCC3, INHBA, LSM10, PSME2, NOP53, PLK1, INO80, CDK5RAP3, RAD17, E2F7, KIF14, CDKN1A, ATR, PABIR3, PKMYT1, NAE1, NDC80, A0A8I3N1C2, MARK3, SDE2, TM4SF5, RAD51C

GO term: regulation of mitotic cell cycle phase transition
Any process that modulates the frequency, rate or extent of mitotic cell cycle phase transition.
Identifier: GO:1901990
Synonyms: mitotic cell cycle control
Parent terms: is a regulation of mitotic cell cycle; is a regulation of cell cycle phase transition
Regulates: regulates mitotic cell cycle phase transition
Child terms with annotated genes: regulation of exit from mitosis (6); regulation of G2/M transition of mitotic cell cycle (72); regulation of mitotic metaphase/anaphase transition (45); negative regulation of mitotic cell cycle phase transition (102); positive regulation of mitotic cell cycle phase transition (45); regulation of G1/S transition of mitotic cell cycle (62)
